Organism: Homo sapiens
Source: Enrichr library huMAP
Set type: proteins that physically interact with the named protein or belong to its complex
Resource: http://proteincomplexes.org/

Genes (84):
- ABT1 (activator of basal transcription 1)
- BRIX1 (biogenesis of ribosomes BRX1)
- CCDC137 (coiled-coil domain containing 137)
- CCDC86 (coiled-coil domain containing 86)
- CEBPZ (CCAAT enhancer binding protein zeta)
- CHLSN (cholesin)
- DDX18 (DEAD-box helicase 18)
- DDX21 (DExD-box helicase 21)
- DDX24 (DEAD-box helicase 24)
- DDX27 (DEAD-box helicase 27)
- DDX31 (DEAD-box helicase 31)
- DDX56 (DEAD-box helicase 56)
- DHX30 (DExH-box helicase 30)
- DKC1 (dyskerin pseudouridine synthase 1)
- EBNA1BP2 (EBNA1 binding protein 2)
- FTSJ3 (FtsJ RNA 2'-O-methyltransferase 3)
- FYTTD1 (forty-two-three domain containing 1)
- GAR1 (GAR1 ribonucleoprotein)
- GLYR1 (glyoxylate reductase 1 homolog)
- GNL2 (G protein nucleolar 2)
- GNL3 (G protein nucleolar 3)
- GTPBP4 (GTP binding protein 4)
- GZF1 (GDNF inducible zinc finger protein 1)
- HERC5 (HECT and RLD domain containing E3 ubiquitin protein ligase 5)
- HP1BP3 (heterochromatin protein 1 binding protein 3)
- IMP3 (IMP U3 small nucleolar ribonucleoprotein 3)
- IMP4 (IMP U3 small nucleolar ribonucleoprotein 4)
- KNOP1 (lysine rich nucleolar protein 1)
- KRI1 (KRI1 homolog)
- LARP1 (La ribonucleoprotein 1, translational regulator)
- LARP7 (La ribonucleoprotein 7, transcriptional regulator)
- LIN28B (lin-28 RNA binding posttranscriptional regulator B)
- LLPH (LLP homolog, long-term synaptic facilitation factor)
- LYAR (Ly1 antibody reactive)
- MOV10 (Mov10 RNA helicase)
- MPHOSPH10 (M-phase phosphoprotein 10)
- MRPS26 (mitochondrial ribosomal protein S26)
- MYBBP1A (MYB binding protein 1a)
- MYEF2 (myelin expression factor 2)
- NIFK (nucleolar protein interacting with the FHA domain of MKI67)
- NIP7 (nucleolar pre-rRNA processing protein NIP7)
- NKRF (NFKB repressing factor)
- NOC3L (NOC3 like DNA replication regulator)
- NOL12 (nucleolar protein 12)
- NOP16 (NOP16 nucleolar protein)
- NOP53 (NOP53 ribosome biogenesis factor)
- NSA2 (NSA2 ribosome biogenesis factor)
- NSD2 (nuclear receptor binding SET domain protein 2)
- NVL (nuclear VCP like)
- PES1 (pescadillo ribosomal biogenesis factor 1)
- POP1 (POP1 ribonuclease P/MRP subunit)
- PPAN (peter pan homolog)
- PURA (purine rich element binding protein A)
- RBM28 (RNA binding motif protein 28)
- RBM34 (RNA binding motif protein 34)
- REXO4 (RNA exonuclease 4)
- RPF2 (ribosome production factor 2 homolog)
- RPL15 (ribosomal protein L15)
- RPL17 (ribosomal protein L17)
- RPL26 (ribosomal protein L26)
- RPL26L1 (ribosomal protein L26 like 1)
- RPL7L1 (ribosomal protein L7 like 1)
- RPS13 (ribosomal protein S13)
- RPS24 (ribosomal protein S24)
- RRP12 (ribosomal RNA processing 12 homolog)
- RRP1B (ribosomal RNA processing 1B)
- RRP8 (ribosomal RNA processing 8)
- RRS1 (regulator of ribosome synthesis 1)
- RSL1D1 (ribosomal L1 domain containing 1)
- SRP72 (signal recognition particle 72)
- SRRM1 (serine and arginine repetitive matrix 1)
- STAU2 (staufen double-stranded RNA binding protein 2)
- SURF6 (surfeit 6)
- TENT4B (terminal nucleotidyltransferase 4B)
- TTF1 (transcription termination factor 1)
- UPF1 (UPF1 RNA helicase and ATPase)
- XRN2 (5'-3' exoribonuclease 2)
- YTHDC2 (YTH N6-methyladenosine RNA binding protein C2)
- ZC3H8 (zinc finger CCCH-type containing 8)
- ZC3HAV1 (zinc finger CCCH-type containing, antiviral 1)
- ZNF22 (zinc finger protein 22)
- ZNF512 (zinc finger protein 512)
- ZNF629 (zinc finger protein 629)
- ZNF771 (zinc finger protein 771)

Gene set: STAU1
